# cell projection membrane

Organism: Homo sapiens
Source: Gene Ontology annotations
Aspect: cellular component
Further genes annotated only to more specific terms: 375
Evidence codes: IBA biological aspect of ancestor; IDA direct assay; IEA electronic annotation; ISS sequence or structural similarity; TAS traceable author statement

The portion of the plasma membrane surrounding a plasma membrane bounded cell surface projection.

Genes annotated directly (6):
- FSCN1 (fascin actin-bundling protein 1): is active in, IBA | located in, IDA PMID:9571235
- FSCN3 (fascin actin-bundling protein 3): is active in, IBA
- RAB35 (RAB35, member RAS oncogene family): located in, IDA PMID:16950109
- ATP1B2 (ATPase Na+/K+ transporting subunit beta 2): located in, ISS (part of astrocyte; part of brain); IEA
- SLC12A2 (solute carrier family 12 member 2): located in, TAS (part of astrocyte) PMID:11940529
- DMTN (dematin actin binding protein): located in, ISS; IEA

Genes annotated directly: located in, IEA (8):
- P2RY12 (purinergic receptor P2Y12)
- NDRG4 (NDRG family member 4)
- KIRREL1 (kirre like nephrin family adhesion molecule 1)
- CTNNB1 (catenin beta 1)
- POPDC1 (popeye domain cAMP effector 1)
- MAPRE1 (microtubule associated protein RP/EB family member 1)
- CUBN (cubilin)
- DLG1 (discs large MAGUK scaffold protein 1)

Identifier: GO:0031253
Parent terms: is a plasma membrane region; part of plasma membrane bounded cell projection
Child terms with annotated genes: lamellipodium membrane (24); uropod membrane (2); pseudopodium membrane (1); brush border membrane (60); filopodium membrane (18); microvillus membrane (34); ruffle membrane (101); neuron projection membrane (67); muscle cell projection membrane (3); ciliary membrane (103)
